Organism: Candida parapsilosis CDC317
Source: Gene Ontology annotations
Aspect: biological process
Evidence codes: IEA electronic annotation

Genes annotated directly: acts upstream of or within, IEA (4):
CYR1 GPA2 SRV2 TPK2

GO term: adenylate cyclase-activating glucose-activated G protein-coupled receptor signaling pathway
An adenylate cyclase-activating G protein-coupled receptor signaling pathway initiated by glucose binding to its receptor on the surface of the target cell, and ending with the regulation of a downstream cellular process.
Identifier: GO:0010619
Synonyms: activation of adenylate cyclase activity by glucose involved in G-protein signaling; activation of adenylate cyclase activity by glucose-triggered G-protein signaling pathway; activation of adenylate cyclase activity by glucose-triggered G-protein signalling pathway; glucose-sensing PKA pathway
Parent terms: is a adenylate cyclase-activating G protein-coupled receptor signaling pathway; part of glucose mediated signaling pathway
